Pathway: Prednisolone Action Pathway
Species: Mus musculus
Database: SMPDB, Enrichment Map gene sets
Identifier: SMP0000441
Note: members projected from human orthologs

Genes (2):
Hsp90aa1, Nr3c1
